melanocyte
Danio rerio, Alliance of Genome Resources curated wild-type expression

A pigment cell derived from the neural crest. Contains melanin-filled pigment granules, which gives a brown to black appearance.

Identifier: ZFA:0009091
Synonyms: melanophore
Parent terms: is a anatomical entity; is a pigment cell; part of integument; part of iris melanophore layer
Aspect: zebrafish anatomy

Genes expressed here (34):
- pcdh10a (protocadherin 10a): (Pharyngula:Prim-5, RNA in situ) PMID:29604249; (Pharyngula:Prim-25, RNA in situ) PMID:29604249
- kcnj13 (potassium inwardly rectifying channel subfamily J member 13): (Hatching:Long-pec, RNA in situ) PMID:32546498; (Adult, RT-PCR) PMID:22323812
- galcb (galactosylceramidase b): (Pharyngula:Prim-5, RNA in situ) PMID:32998995
- tfap2e (transcription factor AP-2 epsilon): (Pharyngula:Prim-5, RNA in situ) PMID:20862309
- tyrp1a (tyrosinase-related protein 1a): (Larval:Protruding-mouth, RNA in situ) PMID:19659755; (Hatching:Long-pec, RNA in situ) PMID:19659755; 1 more
- tspan3a (tetraspanin 3a): (Adult, RT-PCR) PMID:24734316
- tyrp1b (tyrosinase-related protein 1b): (Pharyngula:Prim-15, RNA in situ) PMID:35816398; (Hatching:Long-pec, RNA in situ) PMID:19659755; 4 more
- tyr (tyrosinase): (Pharyngula:Prim-5, RNA in situ) PMID:36430661; (Pharyngula:Prim-5, RNA in situ) PMID:19563801; 4 more
- mitfa (melanocyte inducing transcription factor a): (Pharyngula:Prim-15, RNA in situ) PMID:32998995; (Pharyngula:Prim-15, RNA in situ) PMID:35816398; 10 more
- erbb2 (erb-b2 receptor tyrosine kinase 2): (Larval:Days 14-20, RT-PCR) PMID:18508863
- atp6v0ca (ATPase H+ transporting V0 subunit ca): (Larval:Protruding-mouth, RNA in situ) PMID:18356958
- notch2 (notch receptor 2): (Juvenile:Days 30-44, RT-PCR) PMID:24306107; (Larval:Days 21-29, RT-PCR) PMID:24306107; 2 more
- notch1a (notch receptor 1a): (Juvenile:Days 45-89, RT-PCR) PMID:24306107; (Larval:Days 21-29, RT-PCR) PMID:24306107; 2 more
- zgc:91968 (zgc:91968): (Pharyngula:Prim-5, RNA in situ) PMID:29216270
- gjb8 (gap junction protein beta 8): (Pharyngula:Prim-5, RNA in situ) PMID:35906287
- vps39 (VPS39 subunit of HOPS complex): (Hatching:Long-pec, RNA in situ) PMID:18077594; (Larval:Day 5, RNA in situ) PMID:18077594
- gja4 (gap junction protein alpha 4): (Adult, RT-PCR) PMID:26598520
- pmela (premelanosome protein a): (Hatching:Long-pec, RNA in situ) PMID:16024012
- sox10 (SRY-box transcription factor 10): (Pharyngula:Prim-25, RNA in situ) PMID:11684650; (Pharyngula:Prim-15, immunohistochemistry) PMID:21909283; 2 more
- gja5b (gap junction protein, alpha 5b): (Adult, RT-PCR) PMID:26598520; (Adult, RT-PCR) PMID:16845369
- kita (KIT proto-oncogene, receptor tyrosine kinase a): (Pharyngula:Prim-15, RNA in situ) PMID:20862309; (Pharyngula:Prim-15, RNA in situ) PMID:10393121; 5 more
- qdpra (quinoid dihydropteridine reductase a): (Hatching:Long-pec, RNA in situ) PMID:30995231
- igsf11 (immunoglobulin superfamily member 11): (Adult, RNA in situ) PMID:22916035; (Adult, RT-PCR) PMID:22916035
- mitfb (melanocyte inducing transcription factor b): (Pharyngula:Prim-5, RNA in situ) PMID:16300752
- pnp4a (purine nucleoside phosphorylase 4a): (Pharyngula:Prim-15, RNA in situ) PMID:30286071
- dct (dopachrome tautomerase): (Adult, RT-PCR) PMID:24734316; (Adult, RT-PCR) PMID:24306107; 43 more
- nf2b (NF2, moesin-ezrin-radixin like (MERLIN) tumor suppressor b): (Pharyngula:Prim-5, RNA in situ) PMID:39415595
- tspan36 (tetraspanin 36): (Adult, RT-PCR) PMID:24734316
- adamts9 (ADAM metallopeptidase with thrombospondin type 1 motif, 9): (Larval:Days 7-13, RNA in situ) PMID:33290818
- mlpha (melanophilin a): (Hatching:Long-pec, RNA in situ) PMID:17919909
- slc24a5 (solute carrier family 24 member 5): (Pharyngula:Prim-5, RNA in situ) PMID:19414594; (Pharyngula:Prim-5, RNA in situ) PMID:16357253
- spra (sepiapterin reductase a): (Pharyngula:Prim-5, RNA in situ) PMID:17024299
- psen2 (presenilin 2): (Pharyngula:Prim-5, RNA in situ) PMID:12424519
- erbb3b (erb-b2 receptor tyrosine kinase 3b): (Larval:Days 14-20, RT-PCR) PMID:18508863
